Set: CELE C12D8.1
Species: Caenorhabditis elegans
Database: WormEnrichr library PPI Hubs BioGRID 2018
Set type: interaction partners of the named gene

Genes (14):
C16B8.3 cfim-2 cids-2 col-74 F59E12.9 mex-6 moe-3 oma-2 rad-54.L2 swsn-1 szy-20 tfg-1 ZK643.5 ZK849.1
